# RORC (RAR related orphan receptor C) (part 5 of 5)

Organism: Homo sapiens
Source: GTRD 20.06
Method: at least one ChIP-seq meta-cluster of the factor in the promoter, -1000 to +100 bp from the transcription start site

Bound genes, continued:
TMEM108, AC005329.2, NEK4P2, EPPK1, THOC7, AC064801.1, TSC2, ST13P4, ABL1, WIF1, TRAF7, SYNE4, ARHGAP9, GSDME, BBC3, VOPP1, RAB9B, MARCHF11, TMC5, LOC105372969, AC108025.1, CCDC137, CRIM1-DT, MAST3, MAPKAPK2,
TLN1, NEFH, NSMAF, MIR4281, ARFGEF3, COL11A2, ARHGEF39, MSL2, ENSG00000256108, ZFHX2, MT2A, CORO6, QDPR, TIPE3, AC118758.3, STK33, RAP1GAP, ENSG00000273340, HOXD9, NDUFV3, REV3L, FAM217A, SYT12, HMCN1, NCS1,
NR5A1, JAG2, P4HB, PER3, GRK3-AS1, SERPING1, SLC25A51, OSBPL9, ZBTB32, ENSG00000270799, ACTN1, ENTR1, ADI1, UBE2A, TRIM17, TRIM24, ENSG00000255330, GFOD1, FBXL14, POU4F2, FN3KRP, PROSER2, SLC32A1, NEK5, ST8SIA5,
CSRNP2, GIGYF2, MIR6090, ENSG00000267147, MAST1, ENSG00000235280, IRS4, CEBPA-DT, DTYMK, MALT1-AS1, NFATC1, MROH6, IGSF9, REL, GLYCTK, ZNF524, COP1, UBE2Z, LRRC4B, TCTN1, HS6ST3, PLAAT5, PDE1B, TONSL, CA2,
SLC35G2, LILRP2, MTCYBP14, LOC124904890, AC005779.2, ENSG00000178660, LRIG3, RAD21L1, ENSG00000249360, DPCD, NR2C2, CCNO-DT, AKT1, TBC1D9, ENSG00000249149, CDC45, ACO2, ADNP2, ASCL2, ZNF174, ENSG00000250417, DNAI1, AC002465.1, NUP50, GRB10,
ATXN2L, EFEMP1, TOPBP1, RHOXF1P2, WASL-DT, EEIG2, MIR503, SNORD12C, ENSG00000279073, CD164L2, GALNT9, SNAP25-AS1, CD109-AS1, FAM131B-AS2, HCCS, ENSG00000243766, HGH1, IL18R1, CTNND2, MATN3, DHFR, ENSG00000219891, ITGA2, LOC124904813, ENSG00000187952,
MYL12B, ZNF767P, GAL3ST2, ENSG00000177447, WDR59, GLI3, AC022154.1, SNX24, OSBPL11, TDH-AS1, ENSG00000275038, HAAO, DNAJB5-DT, ENG, ARK2C, ENSG00000279827, ATXN1, PPL, AC011603.3, ENSG00000235105, ARPC2, ENSG00000265099, SLC38A3, TMEM263-DT, AC093702.1,
EIF4G2, AC074212.1, ENSG00000274212, COL6A2, LONP1, ASB10, AC243547.2, ENSG00000279075, DENND1B, SUPT20H, LOC124900193, LOC124904806, ETV5, ITPRIP, MIR6777, SBK2, LOC110467523, DPYSL3, ZNF470-DT, FAM41C, MTUS1, LINC02074, REPIN1-AS1, BRD4, MARCHF2,
HERPUD2, LINC01686, WDR41, PPP1R1A, SLC47A1, FKBP2, NAA30, SLC4A3, TDRD12, GFPT2, ENSG00000223813, AC005606.2, ACER2, MED30, ENSG00000198211, HOXA-AS3, KIF12, ZHX3, FKBP10, LTAP1, ZC3H14, DPY19L1, UBE2N, ENSG00000151067, PROK2,
TANC1, ENSG00000226268, FAM53B, MYL3, GCAT, AOPEP, TMEM164, STXBP6, BCAT2, GLYR1, LINC02610, NECAB3, ENSG00000276609, KCNJ4, ANKRD17-DT, PHF11, MAPK9-DT, UNC5D, ZNF570, IMPA2, KBTBD11-AS1, ENSG00000255138, SRRM2-AS1, IPPK, MOCS1,
FAM237B, WNT5A-AS1, ENSG00000276963, AL596094.1, RALGPS1, ENSG00000274269, ENSG00000258777, SCYL1, SSC5D, MRGPRG-AS1, MAMSTR, ENSG00000231655, ENSG00000240006, NAPA, HIC2, CCDC13-AS2, IRF2, RETREG2, ELL2, JMJD8, PTPRN2, NSD3, MESP1, HOXD3, Z97192.3,
LOC102546299, HOXA9, B3GALT5-AS1, ENSG00000235338, SLC6A12-AS1, SERPINA2, ARHGEF40, SLC16A2, GYG1, ZNF84-DT, AC012531.1, FOXL2, ENSG00000267303, DLX1, OAT, RPP38-DT, CALM3, INHBB, PIEZO2, ENSG00000225238, APBB1, P2RX6, ENSG00000251204, ENSG00000259098, ISM2,
GALR1, DDX11L10, RPS2P55, FLRT2, TAC1, ELOB, ABCG4, ENSG00000253840, DACT1, ENSG00000270570, SLC6A9, ENSG00000237264, PTGIS, CSNK1E, MIB1, AL691403.2, AC108488.1, JARID2, HOXA1, DNAJB6, SLC1A4, FRMPD1, FAM81A, UBXN10, MKNK1,
MIR1258, ENSG00000279877, RTL10, ADORA1, NSMF, CARHSP1-DT, ENSG00000228624, ZC3H7B, LHFPL6, TNFRSF10A-DT, ENSG00000174028, NFIC, GSTM2, LIG3, B4GALNT4, CACHD1, ENSG00000213386, AL133492.1, PDE7A, GABRA2, BBIP1, AC009961.1, SLC12A9, ENSG00000263958, SNHG28,
Z93241.1, HCFC1R1, ZC3H18, FBLN2, KCNJ11, UBE2L6, CLDN18, ENSG00000258568, OXCT2, PDZD7, CNTFR, TENM4, SEMA6A-AS2, AC087623.2, CES5A, CCDC92, ENSG00000280417, EPC1, PTPRB, CYSRT1, MIR8083, LOC105372558, ITPRIPL2, TXNRD3, EML3,
AP1AR, MVP, ENSG00000279363, ZNF337-AS1, SESN3, ENSG00000272822, C1orf21-DT, ZNF25-DT, ENSG00000254973, ZNF232, RARRES2P6, ENSG00000224669, TDRD6-AS1, MIR301B, ENO1, CAST, PNKD, ZNF879, ENSG00000268364, ENSG00000279172, LINC01554, WASF3, ENSG00000244560, GJB6, SPIDR,
HK2, GSK3B, ADAMTS16, LRRC36, CAMK2N1, ENSG00000226553, TRIML2, TMEM38B, CDH1, CNNM2, SPATA1, RNU6-9, SLC17A7, ENSG00000279227, PTH1R, SHFL, ZNF517, COX20, ARHGEF25, AC107373.2, ADCY5, AC063977.6, ENSG00000240761, ENSG00000278952, TMEM256,
HAS1, DRD1, ENSG00000235316, SAMD5, NLK, LINC01858, AL713866.1, RND2, ENSG00000219507, ENSG00000272273, MIR6749, RNF175, ENSG00000215572, LOC105374088, ADRA2B, NGFR, PTPRZ1, LPAR1, AL358473.1, LPCAT1, NRXN2, ENSG00000253213, AC008569.1, KL, OSBPL1A,
VPS4A, KALRN, PAXBP1-AS1, COLEC12, NLRP4, SCRN1, RRP7A, ACOT2, EGLN2, BAZ1A, HPGD, DPF2, RGSL1, NEFM, TMEM181, PRDM6-AS1, MTA2, FAM229A, TBC1D17, TP53I11, IMPACT, ENSG00000179899, RXYLT1, TMEM184A, ACTN3,
OST4, LINC01315, ENSG00000213650, LARP4B, AL732314.6, C11orf91, GKAP1, TSPAN18, LINC01503, CA12, RPL7L1, AC003070.1, BOLA3-DT, ENSG00000258759, ENSG00000276116, SSTR3, LMNB2, GLDC, FBH1, SNAI1, ENSG00000253552, NIFKP6, ENSG00000224277, WDR20, SLC16A7,
P4HA2, RIC1, CDHR2, CLEC20A, AC091729.2, PRR12, HSPA6, THYN1, TPSAB1, ALDH9A1, SNX30-DT, SYNGR3, ENSG00000225981, ENTREP3, AL161669.1, KIF4A, CTSV, ENSG00000226564, BCKDK, HDAC4-AS1, ZNF708, ENSG00000256913, AC002094.4, ENSG00000259531, ABCB6,
SEMA3B, AL031848.2, AC040977.1, TRIM44, STK31, HOMER3, HSBP1L1, AC002368.1, EXT2, CD8B2, CREBRF, ENSG00000198526, ING2, AL157400.5, ENSG00000255293, RNU5F-2P, LOC105375610, TENT4A, SAT1, PHETA2, ETNPPL, LRCH4, UQCRHP1, TBXA2R, CLPSL2,
MXD1, UPF3A, ARB2A, ENSG00000279901, FAM76AP1, ENSG00000228259, TM7SF3, DKFZP434A062, SLC37A2, LOC124905176, SATB2-AS1, PCDH9, SEC14L1, KRABD3, AL023881.1, DOHH, ACYP2, SUPT3H, ERF, HSPA4L, LINC01451, ENSG00000271511, ENSG00000186448, RUNX3, NR2F1,
SCT, COQ9, MYADM, CELF2, ZNF76, AL161669.3, PKD1, RPS2P40, CTDP1-DT, C3orf70, SLC35G1, QPRT, STK25, GDNF, TK2, AL445685.1, CNOT8, TAF4B, TIAM1, CDKN2A, AL355001.2, HAUS3, TXN, LOC124900372, ENSG00000266120,
EDN3, RASAL2-AS1, SH3GLB2, ZNF488, GRIP2, ENSG00000259493, ENSG00000219926, SUN2, SDF4, ENSG00000279504, JTB-DT, NCAPD3, ATRN, PTPRR, ENSG00000267287, ZC3H12C, PNMA3, ENSG00000269388, RASA3, EXTL3-AS1, ZYX, BNC2, DPP9, MIR5697, ENSG00000255916,
XPA, ZNF334, ZNF543, MIF, CUL4A, LOC124908064, ENSG00000213697, ENSG00000235333, ENSG00000264431, SLC35F2, AL928654.2, P2RY11, RRM2, GALNT11, ATP6V1G2, MYO1B, OTOF, HLX-AS1, KLC4, ENSG00000259755, KCNF1, DMAC2L, FNDC5, GUCD1, MBP,
SLC24A4, RIPPLY3, CD276, UHRF2, ZFP3-DT, TARS3, NQO2, THBS3, LRRC8C-DT, AC002480.4, RPGRIP1, UBALD2, PIBF1, ANKRD60, ANP32BP1, ZNHIT3, ZNF518B, FOXA3, FEZF1-AS1, ENSG00000229357, TNFRSF4, ENSG00000259346, DLGAP3, ENSG00000225739, IER2,
KCNQ1DN, SMG1, LOC124904668, ENSG00000231711, ENSG00000271784, CBFA2T3, FGD6, CBFB, SCLY, ZNF507, ILDR2, HOXB-AS3, MIR34B, IGFBP7-AS1, ANKRD13D, ZMYM2, PLAAT3, ATG12, APAF1, ENSG00000283590, MT1IP, ENSG00000251521, MIR125A, LGR5, CORIN,
STK38L, ENSG00000227492, AMIGO1, BCL11B, ADAM17, MIR449C, EPO, QTGAL, LOC107985532, CCBE1, METTL26, RBL2, C8orf88, SERPINH1, GAD1, DUSP3, RPS6KB2, CCNE1, SPPL3, ENSG00000225293, CPE, ENSG00000253541, PORCN-DT, SORCS1, MYO15A,
GAN, ZBED3-AS1, RIN3, KCNA5, MIR4535, C1GALT1, APP-DT, ENSG00000232332, KIF1C, MAP4K2, CRACR2B, NIPAL2, ENSG00000250448, FUT9, TRAF1, CDK10, FXN, ENSG00000262099, POGLUT2, PPP4C, CHD3, SLC60A1, FOXRED2, SLC24A3, HCRTR1,
ACTR6, MIR345, GJB2, AC133919.2, MEIKIN, MIR202HG, TSGA10, CAPRIN2, CDIP1, FBXO24, CNEP1R1, RSRP1, ENSG00000258539, AC011461.1, GNAT2, ENSG00000218226, LOC124904048, SRM, PARP16, RPL21P122, GNB1L, CTDSP2, RNA5SP283, SCN1B, ADGRV1,
CHST13, ZNF292, SLC44A3, MFSD11, ARAP1, SIAH1, MYOZ3, CCNG2, AC018638.6, LSP1P4, MRPL14, NT5C, PABPC1, LOC105374655, ENSG00000257622, NKPD1, VGLL4, ITGB1-DT, CNTLN, ENSG00000188086, AMOT, AC020558.1, SYNM, CYB5R1, SLC9A1,
CD8B, AC027449.1, RBM20, ENSG00000270993, TNFSF11, INPP5A, CNKSR2, TOX2, CHST14, IGSF11, SYT10, CLOCK, MARS1, ENSG00000237249, LINC01192, ZFTA, LMO7, CLUH, TMCO4, ENSG00000256248, FAM133A, ENSG00000229560, UNC119, ENSG00000259066, DNAJC1,
ADGRL1, NPL, ARHGEF16, EIF2AK2, ABHD14A-ACY1, ENSG00000282870, HACD1, AHDC1, ABLIM2, ENSG00000228430, SYT13, P2RX5-TAX1BP3, ESR1, FCGRT, CACNG6, NDST2, EPN2, MIR4434, CREB1, POTEJ, UBL4A, CTBP1-DT, DUX4L47, DRC8, TCIRG1,
APIP, PAK1, MROH5, ENSG00000261575, ADAM32, AGBL4, PAK5, EFNA3, RFPL2, NXPH4, OBSL1, KCTD8, RAB11FIP4, LSP1, NOL3, NAMPT, SDHAF2, MSC-AS1, TMEM183BP, ENSG00000244571, LRP4-AS1, IGHJ1, BTBD7, AL109976.1, E2F3,
NIPAL4, ENSG00000164616, RELA, DLX4, PLD1, DUOX1, MAPKAPK5, LOC124900188, AL022313.2, CD9, PIGX, MX2, IER5L, CCDC62, SRCIN1, ZEB1, NR2C1, PODXL2, ANKLE1, FGF14, LY6L, PNMA8B, ROM1, ENSG00000254871, C9orf78,
AXL, ENSG00000218418, OTUD5, GGA1, APCDD1L, ZNF423, TIMP2, AIG1, ZNF852, HNF4A, DIABLO, TMEM14B-DT, ENSG00000226954, AF186192.1, SSC4D, ZNF71, SNX16, KATNIP, SLBP, LY75-CD302, COX4I2, CAMK1D, NID1, PCNT, IGFBP5,
ZCCHC12, AP3B2, C18orf32, KCNK4, LOH12CR2, HAS3, IPO11, SLC16A3, DENND6A, AC007728.3, TBC1D13, ENSG00000214973, CACNB1, CSMD1, SKI, ENSG00000224728, ENSG00000248092, METTL5P2, LOC124904535, ENSG00000237863, POM121C, XPOTP1, RDXP1, ENSG00000255085, ENSG00000279935,
CLCNKA, ZRANB3, PABIR2, AC025187.1, MANEA, AGAP6, AL132657.2, CAV2-DT, AC022148.2, ENSG00000179082, ZNF664, GSK3B-DT, ACADVL, MIR193A, ENSG00000276431, RABGAP1L, FAM50B, KMT2B, POLK, MSI2, CREB5, DDI2, PGPEP1, PKN3, ENSG00000276722,
C2orf92, SAC3D1, GRM7, ASCC2, ENSG00000216676, ENSG00000237008, MAGI2-AS3, ACHE, NME9, SYT9, FOXA2, TMEM63C, ENSG00000268107, ESR2, ENSG00000260874, POLA1, DEGS1, EPHB6, TEKT3, IRGM, AFDN, POTEF, GGA2, OTX1, ZNF74,
TBX3, CHN1, LYNX1, SMAP1, SEPTIN7-DT, LDB1, PRDM6, SATB1, ENSG00000124224, FBXO10, TMEM59L, NEURL2, ENSG00000259856, C1orf159, FBXO25, AKT3, ENSG00000251593, ZNF516, ENSG00000268187, AC009120.2, CCDC146, PNPLA2, ZNF219, WDR35, IQUB,
MIR520A, GLT8D1, KCNH6, MIDN, BEND5, RAB11FIP5, TMEM210, ENSG00000215165, TOP6BL, ENSG00000184414, ZNF835, ATP5MJ, DMTN, DHRS4L1, ENY2, ENSG00000204003, AC126177.3, HERPUD2-AS1, LUC7L, ENSG00000214045, ENSG00000250966, BHLHE40, ENSG00000273812, ZPR1, AC021188.1,
C1orf50, AC020928.2, RNF215, ENSG00000267001, AL354892.1, TES, MIR3183, SIAH2, SNIP1, EFHD2, ZNF558, TMEM215, NRN1L, CYC1, AC134043.2, AP005262.2, LOC105377603, COL5A1, CASKIN2, MIR647, MDK, ENSG00000266865, AC009133.3, EHHADH, AC099684.3,
CYP2T1P, CSK, NECTIN1, EML5, PARP6, SYP, PPP1R12C, FAM241B, ENSG00000272853, NUDC, RAP2A, EPHA6, CBARP, EGR3, DHX30, ENSG00000229106, SSTR2, C1orf167-AS1, GPC4, CSRP1, TDH, ZNF16, B4GALNT2, PTCH1, AL139420.2,
Z93930.2, ANPEP, PPP1R13B, MACO1, USP21, ENSG00000250025, ENSG00000277867, KCNJ10, RAB42, AC022098.4, USP4, HSPB9, RPL13P2, ZMYND11, OXGR1, PITX2, DENND4A, XKR6, CTBS, TMEFF2, BRWD1, DHCR7, ARV1, DTNA, GPR135,
PLPPR3, ENSG00000258680, CHP2, IGHV2OR16-5, LINC02377, PWWP2A, YKT6, MTAP, ALDH3B1, CIMIP2C, PEX11G, FBXO34, PDCD6, DDX5P1, WDR26, PACRG, PGLYRP1, SNX25, NFKBIA, L1CAM, ZBED1, ENSG00000196741, MCF2L, AC004895.1, LRRC3B,
DDX6, OSER1, ENSG00000280062, GASK1A, UBE2E2, RNF150, LRRC63, NID2, AL049874.3, SYT16, ENSG00000270405, ENSG00000181741, RIMS4, GMPR, ENSG00000145075, SLC2A8, CXCL12, FOXN4, AC242426.2, RAB4A-AS1, MPPED1, AADAT, CARNMT1, PAX2, NDUFAF4,
VWA1, SLC2A10, PLXND1, HIF1A, DHRS11, ENSG00000242440, APLP1, LY6K, ENSG00000268140, AC068418.1, DCAF5, ENSG00000228966, LOC100289230, CHTOP, SNAP47, TMCC2, AC106782.5, ENSG00000275875, ARHGEF17, LINC00682, FAM89A, MIEF1, PKIG, COL22A1, MAPK13,
RHOT1P1, SFTPC, AC010336.3, GDF6, ENSG00000242062, ENSG00000264148, SCX, CAMKV, ZNF789, ENSG00000272556, PPP1CB, MAP4K1-AS1, SKOR1, NIFK, DNAAF8, LINC01600, VWCE, ENSG00000226425, CDC50A, KANSL3, SP1, ENSG00000260347, SEC23A-AS1, TMEM132E, LRWD1,
COL25A1-DT, ENSG00000257883, CASTOR3P, AC092718.5, GART, RN7SL824P, HAPLN1, TMEM229A, TKTL1, MOXD1, CYP46A1, ENSG00000230084, RNA5SP284, B3GNT5, TMEM123, POLRMT, MAST4, KCNS2, FLG-AS1, TTC28-AS1, PSMA8, SERP2, KDM4B, AP004609.3, IGHJ1P,
INTS6L-AS1, LINC00301, CEROX1, SORBS3, MPHOSPH6, MARK2, TRPM1, ENSG00000261487, NDNF, RAPSN, ENSG00000254332, ENSG00000235058, MSMP, MANSC1, PRSS41, PAX1, FOCAD-AS1, RAD23B, C1QTNF12, PCSK7, ENSG00000230521, H3-3B, CCDC3, FGFR2, ATP6AP1,
ARSA, ENPP4, WNT11, FBXL20, DGKI, SHKBP1, PDE4D, ENSG00000229766, NTRK1, FAM131C, LINC00620, PTPN7, MARK1, AC132938.1, CBX2, ENSG00000181101, SYT14, TRIB2, MAX, CCDC142, ENSG00000274874, WASH3P, CSGALNACT2, ENSG00000271938, ZBTB44-DT,
FOXN3, ENSG00000260014, BRD7, ATP6V0C, ZNF483, HR, SOCS2-AS1, ANKRD44, DAW1, AC009812.1, RNF14P3, ENSG00000171714, STIP1, HAUS8, ENSG00000231744, VSTM2B, ENSG00000278200, NICOL1, RHOD, TNRC6B, OR11L1, SDHAP4, PXK, LSM3, RAB6C,
RSPO2, TRIP13, PRR3, MIR6735, ADGRA3, SACS, AC092143.2, MVD, KIF6, ENSG00000283529, ENSG00000253884, LYRM4, ARMH1, HTR3E, TAF5LP1, PDIA2, CISTR, B3GALT9, TMEM51, ENOPH1, PPAN, RPLP2, ARFGAP3, TSPAN4, PLA2G7,
ZFP57, ENSG00000239443, LOC124905069, DOK7, AL138885.2, GRB2, SPECC1, HSF1, ACTG1P23, RNA5SP18, GGNBP2, SEMA4A, RHCE, NRG4, ADAMTSL4, HSPA12B, PPP2R5C, CDC42, REEP3, MICOS10-DT, SNAP25, LINC02432, ADAMTS7, KIF1A, AGPAT2,
SEC23A, ACTA1, ENSG00000267689, FAM228A, RPS6KA2, GABBR2, VLDLR, FBN1, ENSG00000248587, FBXL19-AS1, BTBD9, PAH, AP005482.3, TIPARP, AC073046.1, TMEM145, SSTR5-AS1, AP005202.2, SLC30A5, WWC1, LINC01947, CDC42BPG, ABCC10, PNLDC1, HOXB-AS1,
RETREG1, SDCCAG8, SCRIB, ATXN1L, ZNF652-AS1, ENSG00000272980, C9orf47, PALM3, ENSG00000225905, RNPEP, DNAJB1, LINC01558, KMT5B, PPP1R16A, LINC01395, CPNE2, MMP14, RNF214, NLRP2, ADIPOR1, MAMDC4, NF1, CADM2, JMJD4, LTO1,
ENSG00000242352, ENSG00000236012, RAB35-AS1, ENSG00000255513, CNN1, ENSG00000271200, ENSG00000236200, LINC01198, ENSG00000244490, ACSS2, CACNA2D4, AL161729.2, AP000547.3, RAI14, FER1L4, LOXL3, SYCP3, SSH3, AC025580.3, JADE1, CDO1, SPAST, UBAP1L, GK, MPPE1,
CARD11, YWHAZ, ENSG00000280040, AC135050.6, RNF24, GATA4, MRPL34, WDR87, SMAP2, RNA5SP207, ENSG00000224555, PFDN4, PNPLA6, ENSG00000196951, WT1, BCAS4, MAST2, PREP, RING1, CCDC9, ENSG00000255909, TCF7, ENSG00000281880, YTHDF2, GRK3,
MEGF8, TPST2, BMF, OPCML, HS1BP3, SHE, RIBC2, IRX5, MTERF3, ENSG00000270982, C14orf39, Z69720.1, PSMA7, LINC01116, CASP9, AC103724.3, FLT1, RN7SL521P, DUSP4, NPTN, DNAJC11, LMNTD2, MRPS7, XIAP, TUBB6,
RN7SL110P, ATG10, ENSG00000248121, FAM193B, RPS2, ZNF319, IFT54, ENSG00000261431, LRP2BP, ERICH1, WDR24, LINC01254, HM13-AS1, LOC105378933, MMP25, PSD2, PER1, FLOT2, ENSG00000261461, ENSG00000236165, RXFP3, ENSG00000260657, CDC16, DPP8, ROCK2,
AC009119.2, ACSF3, EPHX4, ENSG00000234168, B4GALT2, LINC01201, REC8, LINC02583, MIR3187, ADGRG1, CTIF, SMPD4, HTR5A, ZBED3, FAM193A, VMAC, KCNB2, MTUS2, LINC00466, DCLK2, PTDSS1, PIK3CD, DIDO1, C3, EEIG1,
KCNS3, LINC00605, SERGEF, ZDHHC15, KLHDC2, TRAPPC5, FMO9P, PCSK4, EIF4A3, RIIAD1, ADD3-AS1, AC091133.3, ENSG00000215353, ENSG00000279741, SRPK2P1, TET2, SLC35D2, ATP8A2, SIN3A, GDAP1L1, CHL1, ENSG00000228477, INS-IGF2, ALDH5A1, GRK4,
ANXA11, COX6B2, WDR5, NTRK2, SFRP5, CCDC154, ABCC3, ANXA4, FAM149A, ST6GALNAC3, CRTAP, LDLRAD4, AC091685.1, CTBP1, KANSL1L, IKBKB, GAPDH, MT1M, TTLL10, HNRNPAB, HPRT1, KANSL1-AS1, COL19A1, TSHZ2, SNRNP70,
UNG, U2AF2, TCP11L2, FAS, FBLIM1, ENSG00000267852, SNX10-AS1, ENSG00000279495, ADAM10, LINC01206, COL16A1, PCNX2, EBAG9, LOC105369147, ZBTB21, ENSG00000237682, MEST, MIIP, FHL1, UNC13A, AC092675.2, NDUFA13, WSB2, ENSG00000172974, PRKAR1B,
DMRT1, ZNF419, LOC115308161, ENSG00000279619, TMEM87B, STARD8, MIR200B, AGK, ATP9B, RBM33-DT, AP000894.4, ALDH1L2, FOXP4-AS1, PLPP4, AC134312.1, PIP4K2A, ENSG00000239392, ENSG00000246596, TWF2-DT, RBL1, PPP2R2C, NPR2, PDE5A, ENSG00000263551, ENSG00000235290,
TEX28, SLC38A2, ABCC4, ENSG00000253483, CHCHD2P11, DAAM2, ENSG00000224448, ENSG00000283151, CFAP119, PYGO1, TNRC6C, LINC01770, BSN, RHOXF1P1, GLI4, CASTOR1, ENSG00000103472, ENSG00000250979, TOX4, ETNK2, DUX4L26, ANKIB1, ZNF787, ENSG00000227817, CIBAR1,
CYP26B1, A1BG, S100A10, TMEM259, ENSG00000215838, COQ8A, SERHL2, BAHCC1, OPA1, RBPMS, EGFLAM, FAM86EP, GPR176-DT, MOS, ABCG2, BCL3, HIRA, EFS, SLC29A3, FRS3, XPO5, DPY19L2P3, POU2AF3, ITGB4, FAM178B,
MIR4519, HHIP-AS1, AC011396.3, FOXL2NB, RRP12, PTF1A, ENSG00000260101, COMMD3, LINC01266, TBL1XR1, ALOX12, CFL1, TM6SF1, ENSG00000278577, ATP5ME, ENSG00000280132, KDM2B, ENSG00000230658, ASNS, SEC14L2, SEPTIN2, TMEM94, MIF4GD, BGN, ENSG00000214867,
NF2, SHCBP1L, RRS1-DT, PTPN13, SURF2, SLC16A11, FAM9C, GML, CRYZL2P-SEC16B, SLC7A2, ZNF316, ATG14, LHCGR, EXOC5, RNF223, CLEC1A, AL691432.2, SENP3, PAPSS1, AC078852.1, DZIP1, ARHGAP22, UQCRFS1-DT, ENSG00000254610, PID1,
PPP1CA, STMND1, ENSG00000236355, LOC101929270, ENSG00000225979, ENSG00000230769, ZBTB16, SOX13, SYN2, LOC105377155, GNB4, AL512604.3, MAP3K3, LOC100533852, ATG9B, GPSM1, SH2D7, ENSG00000253919, ANKK1, KCNK10, NOP35P1, TUBGCP2, COL6A1, C2orf68, ENSG00000271163,
PIK3C2B, CD302, SETBP1-DT, TRIM2, ENSG00000235501, RPS6P11, NKX2-8, HMGB1, ENSG00000214455, RNF4, PPP4R4, DOCK5, ENSG00000247381, UNCX, RN7SL835P, TEX13C, NNT, AC009163.7, MYL11, MIR4292, HOXA13, NKAIN3, CCDC17, ABCC13, CCNQ,
LINC02148, CEP43, CHAMP1, VLDLR-AS1, SLC2A4RG, PDPN, HOXA10, RBM33, RRAS, B4GALNT3, LINC02506, ENSG00000214132, ENSG00000216723, GAS6, AC106820.4, NLN, APBB1IP, SSR4, SHTN1, PIM2, AC244517.11, AC007637.1, MIR5191, NDUFS8, ENSG00000244513,
NTN3, LYRM1, HTATSF1, PTGR1, ARHGAP8, STK24, MEIOC, CYBRD1, POLD1, ZNF626, HDAC6, EDARADD, ENSG00000280303, NDUFAF6, ACAP1, QKI, ENSG00000273345, FAM135B, ENSG00000282840, AC092720.1, AC134349.1, SSBP4, PABPN1, PLA2R1, MIR4690,
CDK11A, ENSG00000273961, LYRM9, BRD3, TMEM176B, PRCP, SH2B3, ENSG00000228175, SLC67A2, CHUK, MAPRE3, ENSG00000232203, GXYLT2, ZNF804A, SMPD2, ADSS1, PLLP, CREB3, GLIPR2, PSME2, TUT4, ENSG00000259934, WNT4, SLC25A15, WDR18,
RUSF1, ENSG00000251112, OR2W1-AS1, CLDN16, ENSG00000249240, AC243773.1, AL133255.1, NT5E, ARAF, NR4A3, PLK5, IRX2, LOC105372295, PPP2R3A, LAT, ENSG00000272969, PRDM2, MPC2, SALL1, HMGA2, CCDC78, ENSG00000258285, ENSG00000234556, MSL1, CCDC126,
IFT74, DNAI3, ENSG00000270761, AC138512.1, DYNLRB1, FAXC, YBX3, RNASEH1-DT, KIRREL1, RAPGEF4-AS1, ZBTB39, ENSG00000244879, TUBD1, CHIC2, LANCL2, SCN11A, RGS11, CLCNKB, AC026202.2, ST3GAL4, QSER1, CSGALNACT2-DT, PLD4, SAMD11, NUCLEOLIN,
SERAC1, RPL13P12, DMKN, MAP7D2, KLK15, MRM2, BATF3, RNF217, ENSG00000236440, ENSG00000255507, GSTM4, VSTM2A, MIR5091, AKIRIN2, S1PR4, FGF14-IT1, LURAP1, AF106564.1, ZFTRAF1, FRAS1, ASH1L, ST8SIA5-DT, YIF1A, VPS9D1-AS1, HLCS,
Y_RNA, ENSG00000266673, AL359397.1, NPRL3, SH3RF3, HOXA4, ADAMTS3, ENSG00000275012, MFF, ENSG00000280305, EFNA2, CNN3, ENSG00000254779, CAV2, TMEM185B, COXFA4L3, ANAPC2, SLC44A2, VN1R64P, OTOA, SYVN1, DVL1, PGCKA1, ANO2, AP003068.1,
ZFX, CXXC5, SELENON, KHK, CHST15, PARG, PARP3, GJB3, MAP3K12, MTHFS, ENSG00000278957, DHCR24, MIR5787, SAXO1, LINC01359, GALC, MUS81, OR4G3P, ENSG00000246448, ST3GAL3, KIF5C, FOXP4, SOX12, CLDND1-AS1, ARHGEF10L,
ZHX2, ENSG00000233918, SPATA13, ZFAND3, AL353658.2, ENSG00000260403, CLSTN2, CENPBD1P, PIN1-DT, SOX21, MIR4746, ENSG00000226886, CACNA1B, MADCAM1, JPH4, DDN-AS1, SH2D5, ENSG00000272154, REPIN1, PIK3CA-DT, ZDHHC23, C1orf21, ENSG00000259917, ENSG00000276089, LMF1,
ENSG00000257582, SLC30A4, GCATP1, CCDC88A, ELN, ENSG00000235159, FNDC1, ZNF280D, ENSG00000283256, YLPM1, NAMPT-AS1, MEX3C, ENSG00000133961, KCNIP4, PDK2, GAB3, STAT5B, ALKAL2, MPG, RN7SL685P, SLC2A11, SNX19, MTURN, KCNK5, SRPRB,
SLC2A14, AC104123.1, IFNAR2, RPS27L, CRYM, XKR5, ENSG00000224341, BAMBI, PCDH8, ENSG00000238188, CNTNAP3B, ATP10A, ACSF2, DOLK, PDPK1, TMEM182, GDAP1, FGF14-AS2, AL035250.2, CASP6, DACT2, TMEM220-AS1, GCH1, ENSG00000218350, MIR4500HG,
ZNF414, DICER1-AS1, TTLL8, DPPA3P8, MYH10, ATAD2, EZR, ZNF273, CILP2, ENSG00000257052, COBLL1, NIPBL, LTB4R, MTMR7, MELTF, ENSG00000118976, MIR4695, ENSG00000247735, ENSG00000272677, SKOR2, FAM241A, CACYBP, ENSG00000218772, GUK1, STAT5A,
ENSG00000172186, YAP1-DT, ABCC5, LY6H, TEF, KAT2B, GRM3, RUNX2, DEAF1, NECTIN3, AL031432.3, UTP18, CAP1P2, NOM1, FAM20C, PXDNL, SLC1A1, ZNF529, AC010618.2, MBD6, OR2G3, EIF4E2, NTF3, ENSG00000218676, CUL4B,
ATMIN, ENSG00000243347, TRIM59, CAMTA1, AC004232.1, SOHLH2, DESI2, ENSG00000213018, SLC38A10, UIMC1, ARMCX4, ENSG00000264668, AK6, SDHAP3, TALDO1, RNA5SP301, LRRC1, AL137009.1, CCDC12, LINGO1, PGR, USP27X, NFE2L1-DT, ENSG00000232298, HCG18,
PGK1, ENSG00000239911, LINC00554, PYY, DBN1, LOC107987282, THUMPD3-AS1, KIFBP, MORN1, GDI1, ARHGEF7, AC139149.1, RN7SL471P, AC106028.2, NAT14, ALKBH5, HDAC9, TBPL1, FAM111A, C1QTNF1, TRPS1, SLC46A2, DLX2, ZMIZ1, SCN9A,
SMG1P3, LINC03052, SNX33, TRH, SNX13, VAT1, ENSG00000239445, ANKRD30BL, FANCA, PBX1, RIC8A, CRELD2, LAPTM4B, ENSG00000236153, TCL1A, PKP3, TWIST1, MAPK4, ENSG00000197182, MCMBP, TNFRSF25, TAS1R1, SNAI2, TELO2, LOC100422418,
PPP2R5B, CPT1B, FPGS, CCT6A, ENSG00000277598, BRD7P5, ENSG00000270929, DCTN5, SYN1, SLC66A3, RNF123, LEPROTL1, RPS2P1, RRAS2, RAP1GAP2, ARID3B, ENSG00000239500, SLC34A3, TMEM213, EYA1, RGS9, GJD2, CCDC181, ENSG00000266969, SCN4B,
MIR337, TIPIN, TATDN2, RSRC1, CCDC106, LINC03235, ARL10, HELZ, HDHD5, BAIAP2, RANBP17, SNTG1, ENSG00000260519, CALHM6, ENSG00000263366, ENSG00000229862, SOCS3-DT, NFKBIE, SLC13A3, FLRT2-AS1, PRICKLE2, ARHGEF33, OR1L3, SMNDC1, MPC1,
PEX26, CATSPERQ, LOC391092, FARS2, ENSG00000256902, MAL, TRAF4, ADGRG2, BLMH, ENSG00000230157, NPM2, SLC41A3-AS1, TTLL9, DCUN1D5, AFF3, ITGA2B, KLHDC10, ZNF821, RPL31P4, WIPF3, C1orf174, RNF170, CHD4, DGKQ, ENSG00000245904,
NEFHP2, ENSG00000233825, KATNAL2, CNTN5, AC008080.2, WDR54, NTSR2, FIGLA, TNRC18, SPESP1, ENSG00000279725, ENSG00000260475, SGK3, ENSG00000261420, NUDT10, KLHL17, NLRX1, CNIH2, LINC02593, DNHD1, PIGL, PTBP3, ENSG00000250538, VGLL2, AC113189.1,
FAN1, EPHB1, SPEN, VIPR2, ZNF728, IL20RA, NXPH3, ING1, RC3H2, ENSG00000266994, A2M-AS1, RNU1-153P, TWF1, CPN2, PARK7, ENSG00000254479, UTP4, TOP2B, ENSG00000277694, ENSG00000259996, SIGIRR, ADAP1, ARID4A, ENSG00000267239, ENSG00000242759,
GDF11, ENSG00000166848, MIR210, ENSG00000280388, AC009061.1, SCAMP5, LOXL4, ANGEL1, SETD2, ENSG00000239408, SPTB, NEURL3, NPTX2, RAB34, AC021087.4, HLF, POLR2M, ENSG00000249790, PGP, KDELR3, C1orf220, EFCAB5, PTGER1, ENSG00000261485, ELMOD2,
RTL8B, LOC102724087, LOC100421782, GLUD2, UBAC1, AL807752.3, ANO7, WDR45B, GREB1L, SLC4A10, SEC31B, SALL4, PALS1, RRP1B, ADAMTSL1, TNS1, ENSG00000281010, POMGNT1, SLC16A6, DRD5, CDCA8, TEPSIN, ARRDC4, YAP1P1, PMS2P3,
ALOX12B, PHAF1, ALOX15B, DLX6, MIR4530, ENSG00000221857, ENSG00000244649, ZNF607, PPP1R2B, LCIIAR, ECI1, SMAD6, MUC5B, ENSG00000267767, CHRND, ENSG00000225216, ZNF7, LHX6, DUSP15, ZBTB45, AKAP5, CCDC170, GOLGA3, ADAMTS12, P3H3,
CDKN2C, USP28, RASSF8, CARD8, PRR14, BARHL2, FAM9B, MIR638, ENSG00000259725, EP300, ANO6, PRKDC, CYGB, RIMS3, THSD1, TM7SF2, RTL5, AL136295.6, FOXJ3, RBM5, MIR3944, DOCK3, MIR31HG, CHRAC1, FAM43A,
STPG4, ENSG00000219186, TSPO, RABEP1, ENSG00000281359, PLPP1, AL034546.1, AC093249.2, ANXA2, NLGN4X, LLGL2, UBN1, RAB43, LOC101928380, ENSG00000253454, CCDC136, SNTB2, BBOF1, BMPER, FGFRL1, ENSG00000267220, ENSG00000243024, MIR124-3, MYBL1, ZNF398,
HLA-L, MIR219B, CASP3, MCRIP1, GLRX5, CYP2T3P, ENSG00000173366, AC005288.1, RPS2P31, ENSG00000230122, CTDSP1, FBLN7, ENSG00000234025, S1PR2, CUX2, ENSG00000253133, ENSG00000265179, ARL8BP1, ENSG00000232187, DNER, ARRDC1-AS1, TRADD, SAP30BP, ENSG00000230104, BARX1,
PRKACA, ENSG00000256209, BACE1-AS, VMA22, UBE2B, VPS37B, LRRC9, ENSG00000249359, ARHGEF2-AS2, GSK3A, ZNF786, Z73495.1, ENSG00000228146, BTRC, UPB1, NACAD, SCN5A, CCDC137P1, TP53TG5, KLHL21, ABHD3, ENSG00000225039, PWWP3A, MIR429, APOB,
NADK2, DPYS, ENSG00000215368, PLOD1, TMEM25, ENSG00000254481, KLC2, ALG9, HERPUD1, ENSG00000223799, ENSG00000239941, EDA2R, ENSG00000272657, CORO1C, ENSG00000224155, MRPS30-DT, LRRC4, IL16, LOC124902727, ALDOA, MTARC1, ENSG00000215105, ENSG00000249996, DEDD, DUX4L17,
ENTPD1-AS1, BORCS5, NFIA, LOC124903031, ENSG00000233058, ENSG00000265690, HIPK3, FAM124A, UHRF1, TPRG1L, GRIA2, LINC02028, ABHD12B, KNDC1, KHNYN, POLDIP2, TWSG1, CPSF3, LOC105371824, KIF2A, GTF3C5, TMEM131, SSBP3P4, AL160411.1, DAGLB,
PLEKHA7, RYK, COTL1, LINC02043, ONECUT1
